Deanol
Homo sapiens, DSigDB

Evidence: PubChem bioassay activity

Targets (1):
- AR (androgen receptor): Potency 21.1317 uM
